GO term: neuron-glial cell signaling
Species: Macaca mulatta
Database: Gene Ontology annotations
Description: Cell-cell signaling that mediates the transfer of information from a neuron to a glial cell. This signaling has been shown to be mediated by various molecules released by different types of neurons, e.g. glutamate, gamma-amino butyric acid (GABA), noradrenaline, acetylcholine, dopamine and adenosine.
Identifier: GO:0150099
Synonyms: neuron-glia signaling; neuron-glia signalling; neuron-glial cell signalling; neurone-glia signaling; neurone-glia signalling; neurone-glial cell signaling
Parent terms: is a cell-cell signaling
Aspect: biological process
Evidence codes: IEA electronic annotation

Genes annotated directly (1):
- ADRA1A (adrenoceptor alpha 1A): involved in, IEA
